GO term: response to auxin
Species: Arabidopsis thaliana
Database: Gene Ontology annotations
Description: Any process that results in a change in state or activity of a cell or an organism (in terms of movement, secretion, enzyme production, gene expression, etc.) as a result of an auxin stimulus.
Identifier: GO:0009733
Synonyms: response to auxin stimulus
Parent terms: is a response to hormone
Child terms with annotated genes: cellular response to auxin stimulus (134); response to indolebutyric acid (5)
Aspect: biological process
Evidence codes: IBA biological aspect of ancestor; IDA direct assay; IEA electronic annotation; IEP expression pattern; IGI genetic interaction; IMP mutant phenotype; IPI physical interaction; ISS sequence or structural similarity; NAS non-traceable author statement; TAS traceable author statement

Genes annotated directly (240):
- 5PTASE11: acts upstream of or within, IEP PMID:15181205
- ABCB1: acts upstream of or within, IMP PMID:15908594 | involved in, IEA
- ABCB19: acts upstream of or within, IMP PMID:15908594 | involved in, IEA
- ABCB4: acts upstream of or within, IEP PMID:16243904
- ABI3: acts upstream of or within, IMP PMID:12662310 | involved in, IEA
- ACS4: acts upstream of or within, IEP PMID:7642574
- ACS6: acts upstream of or within, IEP PMID:10080689; IEP PMID:12972669
- ACT7: acts upstream of or within, IEP PMID:11449050
- ADA2B: acts upstream of or within, IMP PMID:12747832
- AFB4: involved in, IMP PMID:26976444
- AFB5: involved in, IMP PMID:26976444
- AGO1: acts upstream of or within, IGI with CYP83B1 PMID:15829601
- AIR1: acts upstream of or within, IEP PMID:10080694
- AIR12: acts upstream of or within, IEP PMID:10080694
- AIR3: acts upstream of or within, IEP PMID:10080694
- AIR9: acts upstream of or within, IEP PMID:10080694
- ARA-2: involved in, IMP PMID:19199049
- ARF1: acts upstream of or within, IEP PMID:9188533 | involved in, IBA
- ARF10: involved in, IBA; IEA
- ARF16: acts upstream of or within, IEP PMID:16006581 | involved in, IBA; IEA
- ARF19: acts upstream of or within, IMP PMID:15659631; IMP PMID:17259263 | involved in, IBA
- ARF6: acts upstream of or within, IMP PMID:16107481 | involved in, IBA
- ARF8: acts upstream of or within, IMP PMID:16107481 | involved in, IBA
- ARGOS: acts upstream of or within, IEP PMID:12953103
- ASIL1: acts upstream of or within, IEP PMID:19155348
- AT1G09190: involved in, IEP PMID:38069246
- AT1G31040: involved in, IDA PMID:35139177; IBA
- AT1G31690 (Copper amine oxidase family protein): involved in, IEP PMID:31862580; IEA
- AT1G31710: involved in, IEP PMID:31862580; IEA
- AT1G31760: involved in, IEP PMID:38069246
- AT1G47485: involved in, IEP PMID:24179095
- AT1G58220: acts upstream of or within, IDA PMID:32451448
- AT1G71090: involved in, IEP PMID:22504182
- AT1G74120: involved in, IEP PMID:38069246
- AT1G76520: involved in, IEP PMID:22504182
- AT1G76530: involved in, IEP PMID:22504182
- AT1G79220: involved in, IEP PMID:38069246
- AT1G79570: acts upstream of or within positive effect, IMP PMID:38128538
- AT2G17500: involved in, IEP PMID:22504182
- AT2G18010 (SAUR-like auxin-responsive protein family): involved in, IEP PMID:16024589; IEP PMID:28586421; IEP PMID:29258424; IEA; 1 more
- AT2G21220 (SAUR-like auxin-responsive protein family): involved in, IEP PMID:29258424; IEA
- AT2G23440: involved in, IEP PMID:24179095
- AT2G35050: acts upstream of or within positive effect, IMP PMID:38128538
- AT2G37320: involved in, IEP PMID:38069246
- AT2G41800: involved in, IEP PMID:27968989; IEP PMID:29238286
- AT3G42660: involved in, IEP PMID:28428341
- AT3G42830: involved in, NAS PMID:10398681
- AT3G43670: involved in, IEP PMID:31862580; IEA
- AT3G50610: involved in, IEP PMID:24179095
- AT3G60650: involved in, IEP PMID:22815541
- AT4G27280: acts upstream of or within, IDA PMID:31295257
- AT4G32460: involved in, IEP PMID:25442819; IEP PMID:29238286; IEP PMID:30253266
- AT4G34760: involved in, IEP PMID:29258424; IEA; IBA
- AT4G35987: involved in, IEP PMID:24285794
- AT4G37290: involved in, IEP PMID:34054893
- AT4G38860: involved in, IEP PMID:29258424; IEA; IBA
- AT5G01990: involved in, IEP PMID:22504182
- AT5G08560: acts upstream of or within, IMP PMID:26706055
- AT5G18030 (SAUR-like auxin-responsive protein family): involved in, IEP PMID:27999086; IEA; IBA
- AT5G42190: involved in, NAS PMID:10398681
- AT5G56960: involved in, IEP PMID:37804093
- AT5G65300: involved in, IEP PMID:33281837
- AT5G65980: involved in, IEP PMID:22504182
- AT5G66815: acts upstream of or within, IDA PMID:33451502 | involved in, IEP PMID:24179095; IEP PMID:27296247
- ATAUX2-11: acts upstream of or within, IEP PMID:7658471 | involved in, IBA
- AXR3: acts upstream of or within, TAS PMID:12036262; IEP PMID:17919906; IMP PMID:9478901
- AXR4 (alpha/beta-Hydrolases superfamily protein): acts upstream of or within, IMP PMID:11135112
- BAT1: involved in, IEP PMID:23020607
- BIG: acts upstream of or within, IMP PMID:11485992
- BIN2: acts upstream of or within, IMP PMID:11820813
- BRU6: acts upstream of or within, IMP PMID:15659623
- BT1: acts upstream of or within, IEP PMID:19054356 | involved in, IEA
- BT2: acts upstream of or within, IEP PMID:19054356 | involved in, IEA
- BT4: acts upstream of or within, IEP PMID:19054356 | involved in, IEA
- BT5 (BTB and TAZ domain protein 5): acts upstream of or within, IEP PMID:19054356 | involved in, IEA
- CAND1 (cullin-associated and neddylation dissociated): acts upstream of or within, IMP PMID:15181201
- CAX4: acts upstream of or within, IMP PMID:19368667
- CCD8: acts upstream of or within, IMP PMID:12815068
- CEG: acts upstream of or within, IEP PMID:16525894
- CGA1: involved in, IEP PMID:23878229
- CHY1: acts upstream of or within, IMP PMID:11404361
- CPL2: acts upstream of or within, IMP PMID:18506580
- CuAO1: involved in, IEP PMID:31862580; IEA
- CUL1: acts upstream of or within, IMP PMID:10654597 | involved in, NAS PMID:10398681
- CUL2: involved in, NAS PMID:10398681
- DEL2: involved in, IEP PMID:19937368
- DFL1: acts upstream of or within, IMP PMID:15659623
- DRNL: acts upstream of or within, IEP PMID:17376809 | involved in, IBA
- E2F1: acts upstream of or within, IEP PMID:16055635
- EICBP.B: involved in, IMP PMID:20383645
- EIR1: acts upstream of or within, IMP PMID:9843496
- ELF3: acts upstream of or within, IEP PMID:10571046
- emb2742: involved in, IDA PMID:33936137
- ERF5 (ethylene responsive element binding factor 5): acts upstream of or within, IEP PMID:32185689
- ETR1: acts upstream of or within, IMP PMID:15773852
- ETT: acts upstream of or within, ISS PMID:9409666
- FEZ: acts upstream of or within, IEP PMID:19081078
- FKD1: acts upstream of or within, IEP PMID:20626652
- FLP: involved in, IEP PMID:26578065
- FLS1: acts upstream of or within, IEP PMID:21427279
- FQR1: acts upstream of or within, IEP PMID:11842161
- FUS3: acts upstream of or within, IEP PMID:15363412 | involved in, IEA
- GH3.1: acts upstream of or within, IMP PMID:15659623
- GH3.17: acts upstream of or within, IMP PMID:15659623
- GLB3: acts upstream of or within, TAS PMID:11526234
- GNC: involved in, IEP PMID:23878229
- GRH1: acts upstream of or within, IMP PMID:15992545 | involved in, IEA
- HAT2: acts upstream of or within, IMP PMID:12492842 | involved in, IBA
- HB-2: acts upstream of or within, IMP PMID:10477292 | involved in, IBA
- HB-8: acts upstream of or within, IEP PMID:12644682; IEP PMID:8575317
- HB20: acts upstream of or within, IEP PMID:12644682
- HB40: acts upstream of or within, IEP PMID:15567172 | involved in, IEA
- HB53: acts upstream of or within, IEP PMID:15567172 | involved in, IEA
- HBT: acts upstream of or within, IMP PMID:12368267
- HYL1: acts upstream of or within, IMP PMID:11148283
- IAA1: acts upstream of or within, IEP PMID:7658471 | involved in, IBA
- IAA10: acts upstream of or within, TAS PMID:12036262
- IAA11: acts upstream of or within, TAS PMID:12036262
- IAA13: acts upstream of or within, TAS PMID:12036262
- IAA14: acts upstream of or within, TAS PMID:12036262
- IAA15: acts upstream of or within, TAS PMID:12036262
- IAA16: acts upstream of or within, TAS PMID:12036262
- IAA18: acts upstream of or within, TAS PMID:12036262 | involved in, IEA
- IAA19: acts upstream of or within, TAS PMID:12036262 | involved in, IBA
- IAA2: acts upstream of or within, IEP PMID:7658471 | involved in, IBA
- IAA20: acts upstream of or within, TAS PMID:12036262; IEP PMID:18298415 | involved in, IBA; IEA
- IAA28: acts upstream of or within, IMP PMID:11251090 | involved in, IBA; IEA
- IAA29: acts upstream of or within, TAS PMID:12036262
- IAA30 (indole-3-acetic acid inducible 30): acts upstream of or within, TAS PMID:12036262; IEP PMID:18298415 | involved in, IBA; IEA
- IAA31: acts upstream of or within, TAS PMID:12036262 | involved in, IBA; IEA
- IAA32: acts upstream of or within, TAS PMID:12036262
- IAA33: acts upstream of or within, TAS PMID:12036262
- IAA34: acts upstream of or within, TAS PMID:12036262
- IAA5: acts upstream of or within, TAS PMID:12036262; IEP PMID:2102379 | involved in, IBA
- IAA6 (indole-3-acetic acid 6): acts upstream of or within, IEP PMID:7658471; IMP PMID:7658471 | involved in, IBA
- IAA7: acts upstream of or within, TAS PMID:12036262
- IAA8 (indoleacetic acid-induced protein 8): acts upstream of or within, TAS PMID:12036262
- IAA9 (indole-3-acetic acid inducible 9): acts upstream of or within, TAS PMID:12036262
- IBR5: acts upstream of or within, IMP PMID:14630970
- LAX3: acts upstream of or within, IDA PMID:18622388
- LRP1: acts upstream of or within, IEP PMID:12566580
- LUG: involved in, IEP PMID:18390806
- LUH: involved in, IEP PMID:18390806
- MEE62: involved in, IMP PMID:21431781
- MEO: involved in, NAS PMID:10398681
- MIF1: acts upstream of or within, IMP PMID:16412086
- MIPS2: acts upstream of or within, TAS PMID:11123795
- MP: acts upstream of or within, IEP PMID:11283339 | involved in, IBA
- MPK12: acts upstream of or within, IMP PMID:19000167
- MYB12: acts upstream of or within, IEP PMID:21427279
- MYB3R-3: involved in, IEP PMID:16463103
- MYB60: involved in, IEP PMID:21637967; IEP PMID:9839469; IBA
- NAC101: involved in, IEP PMID:16103214
- NAC6: involved in, IEP PMID:16359384
- NDL1: acts upstream of or within, IDA PMID:31554237
- NPH4 (Transcriptional factor B3 family protein / auxin-responsive factor AUX/IAA-like protein): acts upstream of or within, IMP PMID:10810148; IMP PMID:15659631; IMP PMID:17259263 | involved in, IBA
- OBP1: acts upstream of or within, IEP PMID:10758484
- PAP1: acts upstream of or within, IEP PMID:21427279; TAS PMID:12036262 | involved in, IEA
- PAP2: acts upstream of or within, TAS PMID:12036262
- PBP1: acts upstream of or within, IEP PMID:12857841
- PEN3: involved in, IMP PMID:26023163
- PEX5: acts upstream of or within, IMP PMID:11063705
- PGGT-I: acts upstream of or within, IMP PMID:16183844
- PHB3 (prohibitin 3): acts upstream of or within, IEP PMID:17883375
- PID: acts upstream of or within, IEP PMID:11641228
- PIF3: involved in, IEP PMID:23708772
- PIF4: involved in, IEP PMID:23708772
- PIL5: involved in, IEP PMID:23708772
- PKL: acts upstream of or within, IMP PMID:17010112
- PLA2-BETA: involved in, IEP PMID:12953106
- PLDP2: acts upstream of or within, IMP PMID:17259265
- PLS (polari): acts upstream of or within, IMP PMID:12172017
- PRHA: acts upstream of or within, IEP PMID:9351248
- PUR7: acts upstream of or within, IDA PMID:8938402
- RBX1: acts upstream of or within, IMP PMID:12215511 | involved in, NAS PMID:10398681
- RCE1: acts upstream of or within, IMP PMID:12682009
- RGF6: involved in, IEP PMID:22421050
- RGF9: involved in, IEP PMID:22421050
- RHA1: acts upstream of or within, IMP PMID:18381353
- RPN10: acts upstream of or within, IMP PMID:12671091
- RPN12a: acts upstream of or within, IMP PMID:11826296
- RSL2: acts upstream of or within, IEP PMID:20139979
- RSL4: acts upstream of or within, IEP PMID:20139979
- RUB1: acts upstream of or within, TAS PMID:9624055
- SAG12: involved in, IEP PMID:10579486
- SAR1: involved in, IGI with RCE1 PMID:16751346
- SAR3: involved in, IGI with AXR1 PMID:16751346; IGI with RCE1 PMID:16751346
- SAUR15: acts upstream of or within, IEP PMID:8159792 | involved in, IEA; IBA
- SAUR19: involved in, IEP PMID:27999086; IEA; IBA
- SAUR20: involved in, IEP PMID:27999086; IEA; IBA
- SAUR23: involved in, IEP PMID:27999086; IEA; IBA
- SAUR28: involved in, IEP PMID:12893885; IEP PMID:16006581; IEA; IBA
- SAUR9: involved in, IEP PMID:21223392; IEP PMID:27999086; IEP PMID:29258424; IEA; 1 more
- SEH: acts upstream of or within, IEP PMID:7920716
- SEU: involved in, IEP PMID:18390806
- SFC: acts upstream of or within, IMP PMID:10887077
- SHOT1: involved in, IEP PMID:38069246
- SHY2: acts upstream of or within, IMP PMID:11884676 | involved in, IBA
- SK10: involved in, NAS PMID:10398681
- SK11: involved in, NAS PMID:10398681
- SK12 (SKP1-like 12): involved in, NAS PMID:10398681
- SK13: involved in, NAS PMID:10398681
- SK14 (SKP1-like 14): involved in, NAS PMID:10398681
- SK15: involved in, NAS PMID:10398681
- SK16: involved in, NAS PMID:10398681
- SK18: involved in, NAS PMID:10398681
- SK19: involved in, NAS PMID:10398681
- SK20: involved in, NAS PMID:10398681
- SK21: involved in, NAS PMID:10398681
- SK3: involved in, NAS PMID:10398681
- SK4: involved in, NAS PMID:10398681
- SK5: involved in, NAS PMID:10398681
- SK6: involved in, NAS PMID:10398681
- SK7 (SKP1-like 7): involved in, NAS PMID:10398681
- SK8: involved in, NAS PMID:10398681
- SK9: involved in, NAS PMID:10398681
- SKP1: involved in, NAS PMID:10398681
- SMAP1: acts upstream of or within, IMP PMID:16923017
- SMAP2: acts upstream of or within, IMP PMID:19307045
- SNC1: acts upstream of or within, IGI with YUC1 PMID:17919906
- TCH2: acts upstream of or within, IEP PMID:16113225
- TCH4 (Xyloglucan endotransglucosylase/hydrolase family protein): acts upstream of or within, IEP PMID:7580251
- TCP3: acts upstream of or within, IMP PMID:21119060
- TIF3H1: involved in, IMP PMID:23524850
- TIR1: acts upstream of or within, IMP PMID:26236497; IMP PMID:9436980 | involved in, NAS PMID:10398681; IEA
- TOR: involved in, IDA PMID:23524850
- TPL: acts upstream of or within, IPI with IAA12 PMID:18258861
- TPST (tyrosylprotein sulfotransferase): acts upstream of or within, IEP PMID:21045165
- TT4: acts upstream of or within, IEP PMID:21427279
- TT5 (Chalcone-flavanone isomerase family protein): acts upstream of or within, IEP PMID:21427279
- TT7: acts upstream of or within, IEP PMID:21427279
- TTG1: acts upstream of or within, IEP PMID:21427279
- TTL3: involved in, IEP PMID:19000166
- VIK: involved in, IEP PMID:19000166
- VND7: involved in, IEP PMID:16103214
- WES1: acts upstream of or within, IMP PMID:15659623
- WOX5: acts upstream of or within, IEP PMID:16262712
- WRKY23: acts upstream of or within, IEP PMID:18599655 | involved in, IEP PMID:37804093
- XBAT32: involved in, IEP PMID:15584963
- XTH4: acts upstream of or within, IEP PMID:8696366

Genes annotated directly: involved in, IEA (60):
ABCB13, AFB2, AT1G16510, AT1G17345, AT1G19840, AT1G20470, AT1G29420, AT1G29430, AT1G29450, AT1G29460, AT1G29490, AT1G29500, At1g31672, AT1G43040, AT1G56150, AT1G72430, AT1G75590, AT1G76190, AT1G79130, AT2G21210, AT2G24400, AT2G28085, AT2G35290, AT2G36210, AT2G37030,
AT2G46690, AT3G03847, AT3G09870, AT3G12830, AT3G12955, AT3G20220, AT3G43120, AT3G53250, AT3G60690, AT3G61900, AT4G00880, AT4G09530, AT4G12290, AT4G12410, AT4G22620, AT4G31320, AT4G34750, AT4G34770, AT4G34780, AT4G34790, AT4G34800, AT4G34810, AT4G38840, AT5G03310, AT5G10990,
AT5G20810, AT5G20820, AT5G42410, AT5G50760, AT5G53590, HB21, SAUR36, SAUR63, SAUR68, SAUR75

Genes annotated directly: involved in, IEA; IBA (13):
AT4G13790, AT1G19830, AT1G75580, AT5G66260, SAUR27, AT3G51200, AT4G38825, SAUR29, SAUR22, SAUR24, AT2G16580, SAUR26, AT2G21200

Genes annotated directly: involved in, IBA (8):
AT2G17785, HAT1, HAT3, HB4, MYB30, MYB31, MYB94, MYB96

Shown not to apply (2):
- JAZ10 (jasmonate-zim-domain protein 10): involved in, IMP PMID:17675405
- DFL2 (Auxin-responsive GH3 family protein): involved in, IEP PMID:14581632

Complexes and other annotated entities (84):
- SCF(TIR1) ubiquitin ligase complex, variant CUL1-RBX1B-ASK16: involved in, NAS PMID:10398681
- SCF(TIR1) ubiquitin ligase complex, variant CUL1-RBX1A-ASK17: involved in, NAS PMID:10398681
- SCF(TIR1) ubiquitin ligase complex, variant CUL1-RBX1A-ASK4: involved in, NAS PMID:10398681
- SCF(TIR1) ubiquitin ligase complex, variant CUL2-RBX1A-SKP1A: involved in, NAS PMID:10398681
- SCF(TIR1) ubiquitin ligase complex, variant CUL2-RBX1A-ASK8: involved in, NAS PMID:10398681
- SCF(TIR1) ubiquitin ligase complex, variant CUL2-RBX1B-ASK7: involved in, NAS PMID:10398681
- SCF(TIR1) ubiquitin ligase complex, variant CUL1-RBX1B-ASK6: involved in, NAS PMID:10398681
- SCF(TIR1) ubiquitin ligase complex, variant CUL1-RBX1B-ASK11: involved in, NAS PMID:10398681
- SCF(TIR1) ubiquitin ligase complex, variant CUL1-RBX1A-ASK18: involved in, NAS PMID:10398681
- SCF(TIR1) ubiquitin ligase complex, variant CUL2-RBX1B-ASK6: involved in, NAS PMID:10398681
- SCF(TIR1) ubiquitin ligase complex, variant CUL1-RBX1A-ASK11: involved in, NAS PMID:10398681
- SCF(TIR1) ubiquitin ligase complex, variant CUL2-RBX1B-ASK14: involved in, NAS PMID:10398681
- SCF(TIR1) ubiquitin ligase complex, variant CUL2-RBX1B-ASK12: involved in, NAS PMID:10398681
- SCF(TIR1) ubiquitin ligase complex, variant CUL1-RBX1A-ASK13: involved in, NAS PMID:10398681
- SCF(TIR1) ubiquitin ligase complex, variant CUL2-RBX1B-ASK11: involved in, NAS PMID:10398681
- SCF(TIR1) ubiquitin ligase complex, variant CUL1-RBX1A-ASK12: involved in, NAS PMID:10398681
- SCF(TIR1) ubiquitin ligase complex, variant CUL2-RBX1B-ASK3: involved in, NAS PMID:10398681
- SCF(TIR1) ubiquitin ligase complex, variant CUL2-RBX1B-SKP1B: involved in, NAS PMID:10398681
- SCF(TIR1) ubiquitin ligase complex, variant CUL2-RBX1B-ASK15: involved in, NAS PMID:10398681
- SCF(TIR1) ubiquitin ligase complex, variant CUL2-RBX1B-ASK8: involved in, NAS PMID:10398681
- SCF(TIR1) ubiquitin ligase complex, variant CUL1-RBX1A-ASK20: involved in, NAS PMID:10398681
- SCF(TIR1) ubiquitin ligase complex, variant CUL2-RBX1B-ASK19: involved in, NAS PMID:10398681
- SCF(TIR1) ubiquitin ligase complex, variant CUL2-RBX1A-ASK11: involved in, NAS PMID:10398681
- SCF(TIR1) ubiquitin ligase complex, variant CUL1-RBX1A-ASK7: involved in, NAS PMID:10398681
- SCF(TIR1) ubiquitin ligase complex, variant CUL1-RBX1A-ASK10: involved in, NAS PMID:10398681
- SCF(TIR1) ubiquitin ligase complex, variant CUL2-RBX1B-ASK10: involved in, NAS PMID:10398681
- SCF(TIR1) ubiquitin ligase complex, variant CUL1-RBX1A-ASK14: involved in, NAS PMID:10398681
- SCF(TIR1) ubiquitin ligase complex, variant CUL1-RBX1B-SKP1B: involved in, NAS PMID:10398681
- SCF(TIR1) ubiquitin ligase complex, variant CUL1-RBX1B-ASK17: involved in, NAS PMID:10398681
- SCF(TIR1) ubiquitin ligase complex, variant CUL1-RBX1B-ASK18: involved in, NAS PMID:10398681
- SCF(TIR1) ubiquitin ligase complex, variant CUL1-RBX1B-ASK13: involved in, NAS PMID:10398681
- SCF(TIR1) ubiquitin ligase complex, variant CUL2-RBX1A-ASK10: involved in, NAS PMID:10398681
- SCF(TIR1) ubiquitin ligase complex, variant CUL1-RBX1B-ASK20: involved in, NAS PMID:10398681
- SCF(TIR1) ubiquitin ligase complex, variant CUL1-RBX1A-ASK9: involved in, NAS PMID:10398681
- SCF(TIR1) ubiquitin ligase complex, variant CUL1-RBX1B-ASK21: involved in, NAS PMID:10398681
- SCF(TIR1) ubiquitin ligase complex, variant CUL1-RBX1B-ASK4: involved in, NAS PMID:10398681
- SCF(TIR1) ubiquitin ligase complex, variant CUL2-RBX1B-ASK18: involved in, NAS PMID:10398681
- SCF(TIR1) ubiquitin ligase complex, variant CUL1-RBX1A-SKP1B: involved in, NAS PMID:10398681
- SCF(TIR1) ubiquitin ligase complex, variant CUL2-RBX1A-ASK21: involved in, NAS PMID:10398681
- SCF(TIR1) ubiquitin ligase complex, variant CUL1-RBX1B-ASK12: involved in, NAS PMID:10398681
- SCF(TIR1) ubiquitin ligase complex, variant CUL1-RBX1B-SKP1A: involved in, NAS PMID:10398681
- SCF(TIR1) ubiquitin ligase complex, variant CUL2-RBX1A-ASK7: involved in, NAS PMID:10398681
- SCF(TIR1) ubiquitin ligase complex, variant CUL2-RBX1A-ASK12: involved in, NAS PMID:10398681
- SCF(TIR1) ubiquitin ligase complex, variant CUL2-RBX1A-ASK18: involved in, NAS PMID:10398681
- SCF(TIR1) ubiquitin ligase complex, variant CUL2-RBX1B-ASK20: involved in, NAS PMID:10398681
- SCF(TIR1) ubiquitin ligase complex, variant CUL2-RBX1B-ASK5: involved in, NAS PMID:10398681
- SCF(TIR1) ubiquitin ligase complex, variant CUL1-RBX1B-ASK7: involved in, NAS PMID:10398681
- SCF(TIR1) ubiquitin ligase complex, variant CUL1-RBX1A-ASK5: involved in, NAS PMID:10398681
- SCF(TIR1) ubiquitin ligase complex, variant CUL1-RBX1B-ASK9: involved in, NAS PMID:10398681
- SCF(TIR1) ubiquitin ligase complex, variant CUL2-RBX1A-ASK20: involved in, NAS PMID:10398681
- SCF(TIR1) ubiquitin ligase complex, variant CUL2-RBX1A-ASK3: involved in, NAS PMID:10398681
- SCF(TIR1) ubiquitin ligase complex, variant CUL2-RBX1A-ASK4: involved in, NAS PMID:10398681
- SCF(TIR1) ubiquitin ligase complex, variant CUL2-RBX1A-ASK9: involved in, NAS PMID:10398681
- SCF(TIR1) ubiquitin ligase complex, variant CUL2-RBX1A-SKP1B: involved in, NAS PMID:10398681
- SCF(TIR1) ubiquitin ligase complex, variant CUL2-RBX1B-ASK9: involved in, NAS PMID:10398681
- SCF(TIR1) ubiquitin ligase complex, variant CUL1-RBX1B-ASK14: involved in, NAS PMID:10398681
- SCF(TIR1) ubiquitin ligase complex, variant CUL1-RBX1A-ASK19: involved in, NAS PMID:10398681
- SCF(TIR1) ubiquitin ligase complex, variant CUL2-RBX1A-ASK13: involved in, NAS PMID:10398681
- SCF(TIR1) ubiquitin ligase complex, variant CUL2-RBX1B-ASK21: involved in, NAS PMID:10398681
- SCF(TIR1) ubiquitin ligase complex, variant CUL1-RBX1B-ASK19: involved in, NAS PMID:10398681
- SCF(TIR1) ubiquitin ligase complex, variant CUL2-RBX1A-ASK14: involved in, NAS PMID:10398681
- SCF(TIR1) ubiquitin ligase complex, variant CUL1-RBX1B-ASK8: involved in, NAS PMID:10398681
- SCF(TIR1) ubiquitin ligase complex, variant CUL1-RBX1B-ASK15: involved in, NAS PMID:10398681
- SCF(TIR1) ubiquitin ligase complex, variant CUL1-RBX1B-ASK3: involved in, NAS PMID:10398681
- SCF(TIR1) ubiquitin ligase complex, variant CUL2-RBX1A-ASK5: involved in, NAS PMID:10398681
- SCF(TIR1) ubiquitin ligase complex, variant CUL2-RBX1A-ASK17: involved in, NAS PMID:10398681
- SCF(TIR1) ubiquitin ligase complex, variant CUL2-RBX1B-SKP1A: involved in, NAS PMID:10398681
- SCF(TIR1) ubiquitin ligase complex, variant CUL2-RBX1B-ASK16: involved in, NAS PMID:10398681
- SCF(TIR1) ubiquitin ligase complex, variant CUL2-RBX1B-ASK17: involved in, NAS PMID:10398681
- SCF(TIR1) ubiquitin ligase complex, variant CUL1-RBX1A-SKP1A: involved in, NAS PMID:10398681
- SCF(TIR1) ubiquitin ligase complex, variant CUL2-RBX1B-ASK4: involved in, NAS PMID:10398681
- SCF(TIR1) ubiquitin ligase complex, variant CUL2-RBX1A-ASK16: involved in, NAS PMID:10398681
- SCF(TIR1) ubiquitin ligase complex, variant CUL1-RBX1A-ASK16: involved in, NAS PMID:10398681
- SCF(TIR1) ubiquitin ligase complex, variant CUL2-RBX1B-ASK13: involved in, NAS PMID:10398681
- SCF(TIR1) ubiquitin ligase complex, variant CUL2-RBX1A-ASK15: involved in, NAS PMID:10398681
- SCF(TIR1) ubiquitin ligase complex, variant CUL1-RBX1A-ASK21: involved in, NAS PMID:10398681
- SCF(TIR1) ubiquitin ligase complex, variant CUL2-RBX1A-ASK19: involved in, NAS PMID:10398681
- SCF(TIR1) ubiquitin ligase complex, variant CUL1-RBX1A-ASK8: involved in, NAS PMID:10398681
- SCF(TIR1) ubiquitin ligase complex, variant CUL1-RBX1A-ASK6: involved in, NAS PMID:10398681
- SCF(TIR1) ubiquitin ligase complex, variant CUL1-RBX1B-ASK10: involved in, NAS PMID:10398681
- SCF(TIR1) ubiquitin ligase complex, variant CUL1-RBX1B-ASK5: involved in, NAS PMID:10398681
- SCF(TIR1) ubiquitin ligase complex, variant CUL2-RBX1A-ASK6: involved in, NAS PMID:10398681
- SCF(TIR1) ubiquitin ligase complex, variant CUL1-RBX1A-ASK3: involved in, NAS PMID:10398681
- SCF(TIR1) ubiquitin ligase complex, variant CUL1-RBX1A-ASK15: involved in, NAS PMID:10398681

Further genes annotated to more specific terms (88):
AT5G67430, AT1G04700, TET3, AT3G51670, AAR3, TET15, NDPK2, AT1G54200, SRD2, PRP3, ABCG37, TET10, ARF17, SGT1B, AT1G16270, JAR1, NPY3, AT1G13670, UBP14, GER1, AT5G57610, VCS, ABP1, WOX11, TET4,
AT3G53970, PATL2, TET2, B73, AT1G64625, AT2G23060, AT2G30090, TET9, BRL2, TRN2, TET11, RVE1, AT3G24715, AT3G13980, TET5, ARAC1, MOB1-like, IBR1, HLS1, ITPK1, SKP2A, XTH20, AT5G12050, NPY5, TET13,
AT1G30690, STV1, MYB93, SFR6, XTH19, TET12, AT5G67140, GLP9, AFB3, TET17, TET6, ATG2, TET8, AT5G43870, TET14, MPK1, CNX7, SGT1A, AT3G46920, AT3G22810, ENP, TET16, NAC1, IBR10, AT1G69160,
GER3, TET7, NAC071, AGL15, BRX, PCN, AXR1, TMK1, AT5G47440, SCI1, ABA3, AT3G42800, AT4G09160
